PMC2654975__F1
Homo sapiens, Harmonizome dataset PFOCR Pathway Figure Associations 2023

Down-regulation of the Notch Pathway in Human Airway Epithelium in Association with Smoking and Chronic Obstructive Pulmonary Disease (Pathway Figure Optical Character Recognition, )

Study: PMC2654975
Link: https://pfocr.wikipathways.org/figures/PMC2654975__F1.html
Set type: pathway

Genes (51):
- HEY1 (hes related family bHLH transcription factor with YRPW motif 1)
- APH1A (aph-1A gamma-secretase subunit)
- SIAH1 (siah E3 ubiquitin protein ligase 1)
- MAML1 (mastermind like transcriptional coactivator 1)
- RFNG (RFNG O-fucosylpeptide 3-beta-N-acetylglucosaminyltransferase)
- DNM1 (dynamin 1)
- HES2 (hes family bHLH transcription factor 2)
- ADAM17 (ADAM metallopeptidase domain 17)
- PSEN1 (presenilin 1)
- FBXW7 (F-box and WD repeat domain containing 7)
- MSI1 (musashi RNA binding protein 1)
- NOTCH1 (notch receptor 1)
- POFUT2 (protein O-fucosyltransferase 2)
- POFUT1 (protein O-fucosyltransferase 1)
- DTX1 (deltex E3 ubiquitin ligase 1)
- HEYL (hes related family bHLH transcription factor with YRPW motif like)
- JAG2 (jagged canonical Notch ligand 2)
- NEURL2 (neuralized E3 ubiquitin protein ligase 2)
- APH1B (aph-1B gamma-secretase subunit)
- NOTCH3 (notch receptor 3)
- NCSTN (nicastrin)
- MAML3 (mastermind like transcriptional coactivator 3)
- NCOR2 (nuclear receptor corepressor 2)
- DNM2 (dynamin 2)
- DLL1 (delta like canonical Notch ligand 1)
- PSEN2 (presenilin 2)
- MIB2 (MIB E3 ubiquitin protein ligase 2)
- NUMB (NUMB endocytic adaptor protein)
- FURIN (furin, paired basic amino acid cleaving enzyme)
- JAG1 (jagged canonical Notch ligand 1)
- ADAM10 (ADAM metallopeptidase domain 10)
- LFNG (LFNG O-fucosylpeptide 3-beta-N-acetylglucosaminyltransferase)
- HES1 (hes family bHLH transcription factor 1)
- MIB1 (MIB E3 ubiquitin protein ligase 1)
- DLL4 (delta like canonical Notch ligand 4)
- DTX2 (deltex E3 ubiquitin ligase 2)
- HEY2 (hes related family bHLH transcription factor with YRPW motif 2)
- AP2A2 (adaptor related protein complex 2 subunit alpha 2)
- DNM3 (dynamin 3)
- LAG3 (lymphocyte activating 3)
- DLL3 (delta like canonical Notch ligand 3)
- NOTCH4 (notch receptor 4)
- MSI2 (musashi RNA binding protein 2)
- HES6 (hes family bHLH transcription factor 6)
- NOTCH2 (notch receptor 2)
- MAML2 (mastermind like transcriptional coactivator 2)
- SPEN (spen family transcriptional repressor)
- PSENEN (presenilin enhancer, gamma-secretase subunit)
- ITCH (itchy E3 ubiquitin protein ligase)
- HES5 (hes family bHLH transcription factor 5)
- NEDD4 (NEDD4 E3 ubiquitin protein ligase)
